Organism: Mus musculus
Source: Alliance of Genome Resources curated wild-type expression
Aspect: anatomical structure

Genes expressed here (214):
- Cdh3: (TS09, immunohistochemistry) PMID:3539943
- Nhlrc2: (TS11, knock-in reporter) PMID:35258166; (TS09, knock-in reporter) PMID:35258166
- Lama1 (laminin, alpha 1): (TS11, RNA in situ) PMID:15895400; (TS11, immunohistochemistry) PMID:21069829
- Pkd2 (polycystin 2, transient receptor potential cation channel): (TS08, immunohistochemistry) PMID:10409293
- Rybp: (TS09, immunohistochemistry) PMID:16055728; (TS08, immunohistochemistry) PMID:16055728
- Mir17: (TS07, RNA in situ) PMID:19073166
- Tjp3 (tight junction protein 3): (TS11, immunohistochemistry) PMID:18172007
- Mageh1: (TS10, RT-PCR)
- Rara: (TS11, RNA in situ) PMID:9097025; (TS09, RNA in situ) PMID:9097025
- Fgfr2: (TS10, RNA in situ) PMID:10330500; (TS08, RNA in situ) PMID:1667382; 2 more
- Dcaf12l1: (TS09, RNA in situ) PMID:24859262
- Cldn3: (TS10, RNA in situ) PMID:24633704; (TS09, RNA in situ) PMID:24633704
- Ric8a: (TS11, immunohistochemistry) PMID:21069829; (TS10, immunohistochemistry) PMID:21069829
- Ecsit: (TS08, RNA in situ) PMID:14633973; (TS11, RNA in situ) PMID:14633973
- Cul3: (TS11, immunohistochemistry) PMID:10500095
- Mir20a: (TS07, RNA in situ) PMID:19073166
- Emb: (TS11, RNA in situ) PMID:9639355; (TS09, RNA in situ) PMID:9639355
- Gata1 (GATA binding protein 1): (TS10, RNA in situ) PMID:9028937; (TS11, RNA in situ) PMID:9028937
- Mecp2: (TS08, RNA in situ) PMID:15780747; (TS09, RNA in situ) PMID:15780747
- Pofut2: (TS09, knock-in reporter) PMID:20637190
- Srf: (TS11, immunohistochemistry) PMID:9799237; (TS09, immunohistochemistry) PMID:9799237
- Trp53 (transformation related protein 53): (TS09, immunohistochemistry) PMID:40902840
- Mme: (TS09, RNA in situ) PMID:24859262
- Utf1: (TS09, RNA in situ) PMID:9524124; (TS07, RNA in situ) PMID:9524124; 1 more
- Cdh1: (TS08, immunohistochemistry) PMID:9864371; (TS08, immunohistochemistry) PMID:28766996; 9 more
- Nsun5 (NOL1/NOP2/Sun domain family, member 5): (TS11, RNA in situ) PMID:23816522
- Tjp2: (TS11, immunohistochemistry) PMID:18172007
- Anxa7: (TS07, immunohistochemistry) PMID:15819996
- Maged2: (TS10, RT-PCR)
- Sox2: (TS09, RNA in situ) PMID:24131634; (TS09, RNA in situ) PMID:10446282; 10 more
- Wnt7b: (TS08, RNA in situ) PMID:17576136; (TS08, RNA in situ) PMID:15880404; 2 more
- Tjp1: (TS11, immunohistochemistry) PMID:18172007
- Kdm5b: (TS10, RNA in situ) PMID:14613977; (TS08, RNA in situ) PMID:14613977
- Borcs6: (TS11, RNA in situ) PMID:35726782; (TS09, knock-in reporter) PMID:35726782; 2 more
- Nsun2: (TS11, RNA in situ) PMID:23816522
- Spi1 (Spi-1 proto-oncogene): (TS10, knock-in reporter) PMID:17913791
- Nsdhl: (TS09, immunohistochemistry) PMID:19631568
- Bcs1l: (TS10, immunohistochemistry) PMID:17049929
- Rtcb: (TS08, RT-PCR) PMID:20510672
- Mapk3: (TS07, immunohistochemistry) PMID:12925581; (TS09, immunohistochemistry) PMID:14566055; 5 more
- Fgf5 (fibroblast growth factor 5): (TS09, RT-PCR) PMID:31315026; (TS09, RT-PCR) PMID:24131634
- Tes: (TS08, RNA in situ) PMID:17937400; (TS08, knock-in reporter) PMID:17937400; 2 more
- Procr: (TS11, knock-in reporter) PMID:35587592; (TS10, knock-in reporter) PMID:35587592
- Tasor: (TS08, RNA in situ) PMID:28839193
- Pou3f1: (TS08, RNA in situ) PMID:24131634; (TS10, immunohistochemistry) PMID:8652411; 7 more
- Maged1: (TS10, RT-PCR)
- Gata2: (TS10, RNA in situ) PMID:9028937
- Mageb16: (TS10, RT-PCR)
- Acvr1b: (TS08, RNA in situ) PMID:9512518; (TS09, RNA in situ) PMID:9512518
- Magea6: (TS10, RT-PCR)
- Sall4 (spalt like transcription factor 4): (TS08, RNA in situ) PMID:16790473
- Pdgfra: (TS09, knock-in reporter) PMID:12748302
- F2rl1: (TS09, RT-PCR) PMID:31315026
- Afp (alpha fetoprotein): (TS09, RT-PCR) PMID:31315026
- Shisa5: (TS09, RNA in situ) PMID:17481602
- Magel2: (TS10, RT-PCR)
- Bmp4: (TS10, RNA in situ) PMID:24633704; (TS10, RNA in situ) PMID:20637190; 37 more
- Stat3: (TS09, immunohistochemistry) PMID:19073166; (TS07, immunohistochemistry) PMID:19073166
- Xist: (TS08, RNA in situ) PMID:26477563
- Eomes: (TS12, immunohistochemistry) PMID:21763783; (TS09, RNA in situ) PMID:10716450; 27 more
- Dnmt3b: (TS11, immunohistochemistry) PMID:18544626; (TS07, immunohistochemistry) PMID:18544626; 1 more
- Melk: (TS09, immunohistochemistry) PMID:10417823; (TS11, immunohistochemistry) PMID:10417823
- Efna3: (TS09, RT-PCR) PMID:31315026; (TS07, immunohistochemistry) PMID:17039519; 3 more
- Dsp: (TS07, immunohistochemistry) PMID:9864371
- T: (TS09, RNA in situ) PMID:18781635; (TS09, immunohistochemistry) PMID:16545989; 3 more
- Bmpr1a: (TS11, RNA in situ) PMID:14633973
- Zfp42: (TS08, RNA in situ) PMID:11839785; (TS07, RNA in situ) PMID:11839785
- Atp6v0a4 (ATPase, H+ transporting, lysosomal V0 subunit A4): (TS09, RNA in situ) PMID:35948619
- Pcp4: (TS11, RNA in situ) PMID:12609609; (TS18, RNA in situ) PMID:12609609
- Htra1: (TS11, RNA in situ) PMID:18570253
- Kazn: (TS08, immunohistochemistry) PMID:16086310
- Sox21: (TS09, RNA in situ) PMID:26491013
- Racgap1: (TS09, RNA in situ) PMID:11287179
- Ctnnb1: (TS08, immunohistochemistry) PMID:37419903; (TS07, immunohistochemistry) PMID:37419903
- Nucb2: (TS13, immunohistochemistry) PMID:28855042; (TS11, immunohistochemistry) PMID:28855042
- Ppp1r35: (TS08, knock-in reporter) PMID:32628936
- Mir93 (microRNA 93): (TS07, RNA in situ) PMID:19073166
- Dkkl1: (TS11, RT-PCR) PMID:19596312
- Ly6a: (TS09, RNA in situ) PMID:24859262
- Spry4: (TS07, knock-in reporter) PMID:29964027; (TS09, knock-in reporter) PMID:29964027
- Tet1: (TS08, RT-PCR) PMID:28504700; (TS09, knock-in reporter) PMID:28504700
- Epor: (TS08, immunohistochemistry); (TS10, immunohistochemistry); 1 more
- Upp1 (uridine phosphorylase 1): (TS09, RT-PCR) PMID:31315026
- Gata3: (TS11, RT-PCR) PMID:20081188; (TS11, RNA in situ) PMID:20081188
- Esrrb: (TS09, immunohistochemistry) PMID:26206133; (TS09, RT-PCR) PMID:31315026; 6 more
- Zscan10 (zinc finger and SCAN domain containing 10): (TS11, RNA in situ) PMID:16971461
- Tra2b: (TS08, RNA in situ) PMID:14613977; (TS09, RNA in situ) PMID:14613977
- Tsc22d1: (TS09, RT-PCR) PMID:10473130
- Trim28: (TS09, RNA in situ) PMID:10851139
- Lamb1: (TS11, RNA in situ) PMID:15895400
- Id1: (TS09, RNA in situ) PMID:24131634; (TS11, RNA in situ) PMID:24131634; 1 more
- Gpx4: (TS12, RNA in situ) PMID:16684775; (TS09, RNA in situ) PMID:16684775; 1 more
- Magee2: (TS10, RT-PCR)
- Tfap2c: (TS09, RNA in situ) PMID:9765260; (TS11, RNA in situ) PMID:9765260; 2 more
- Smad3: (TS08, RNA in situ) PMID:10862745
- Gadd45g: (TS11, RNA in situ) PMID:21843656
- Zfp281: (TS09, immunohistochemistry) PMID:31067460; (TS11, immunohistochemistry) PMID:31067460
- Magea10: (TS10, RT-PCR)
- Magea8: (TS10, RT-PCR)
- Hdac1: (TS11, RNA in situ) PMID:12032080
- Irx3: (TS11, RNA in situ) PMID:9427753
- Rbm20: (TS09, RNA in situ) PMID:35476669
- Ino80 (INO80 complex subunit): (TS09, RNA in situ) PMID:26975355; (TS11, RNA in situ) PMID:26975355; 1 more
- Smarca4: (TS07, immunohistochemistry) PMID:27185875; (TS09, immunohistochemistry) PMID:27185875
- Magea2: (TS10, RT-PCR)
- Nsa2: (TS10, RNA in situ) PMID:14613977; (TS08, RNA in situ) PMID:14613977
- Sfmbt2: (TS12, RNA in situ) PMID:17302988; (TS11, RNA in situ) PMID:17302988; 1 more
- Ahnak (AHNAK nucleoprotein): (TS10, RNA in situ) PMID:11284963
- Tmed2: (TS09, RNA in situ) PMID:20178780; (TS07, RNA in situ) PMID:20178780
- H19 (H19, imprinted maternally expressed transcript): (TS09, RNA in situ) PMID:1811930; (TS09, RNA in situ) PMID:9689088; 4 more
- Acvr2a: (TS08, RNA in situ) PMID:7748787; (TS09, RNA in situ) PMID:7748787
- Mki67: (TS08, immunohistochemistry) PMID:28766996
- Cripto: (TS11, RNA in situ) PMID:7881126
- Tlx2: (TS10, RNA in situ) PMID:14633973; (TS10, RNA in situ) PMID:9550720
- Mir106a: (TS07, RNA in situ) PMID:19073166
- Gjb5: (TS09, RNA in situ) PMID:17302988
- Pcsk6 (proprotein convertase subtilisin/kexin type 6): (TS09, RNA in situ) PMID:8698813; (TS08, RNA in situ) PMID:28839193
- Myc: (TS09, immunohistochemistry) PMID:38489392
- Ezr: (TS08, immunohistochemistry) PMID:36989113; (TS07, immunohistochemistry) PMID:36989113
- Igf2: (TS10, RNA in situ) PMID:1964408; (TS08, RNA in situ) PMID:1964408
- Capsl: (TS09, RNA in situ) PMID:14613977; (TS10, RNA in situ) PMID:14613977
- Atp9a: (TS11, RNA in situ) PMID:22008794
- Tcirg1: (TS09, RNA in situ) PMID:35948619
- Mageb5: (TS10, RT-PCR)
- Nsun6: (TS11, RNA in situ) PMID:23816522
- Hnf4a: (TS07, RNA in situ) PMID:26975355
- Lin28a: (TS09, immunohistochemistry) PMID:31067460; (TS09, immunohistochemistry) PMID:14643679; 1 more
- Fgfr1: (TS08, RNA in situ) PMID:1667382; (TS07, knock-in reporter) PMID:30552867; 1 more
- Il17rd: (TS09, RNA in situ) PMID:11960706
- Cited1: (TS10, RNA in situ) PMID:9533950
- Nr6a1: (TS09, RNA in situ) PMID:9323461
- Pnn (pinin): (TS11, immunohistochemistry) PMID:16427813; (TS09, immunohistochemistry) PMID:16427813
- Daam1: (TS10, RNA in situ) PMID:15533824
- Mcrs1: (TS11, knock-in reporter) PMID:31671403; (TS09, knock-in reporter) PMID:31671403
- Nsun3: (TS11, RNA in situ) PMID:23816522
- Kmt5a: (TS07, immunohistochemistry) PMID:37307441
- Slc39a8: (TS11, RNA in situ) PMID:17576135
- Podxl: (TS08, immunohistochemistry) PMID:36989113; (TS07, immunohistochemistry) PMID:36989113
- Akap17b: (TS09, RNA in situ) PMID:17302988; (TS11, RNA in situ) PMID:17302988
- H1f10: (TS08, immunohistochemistry) PMID:28766996
- Esrp1: (TS09, RNA in situ) PMID:23233200
- Dtl: (TS10, immunohistochemistry) PMID:35711069; (TS07, immunohistochemistry) PMID:35711069
- Phlda2 (pleckstrin homology like domain, family A, member 2): (TS07, RNA in situ) PMID:12141432; (TS10, RNA in situ) PMID:12141432
- Zic2: (TS12, RNA in situ) PMID:15261827; (TS09, RNA in situ) PMID:15261827; 2 more
- Rhbdf1: (TS09, RT-PCR) PMID:7589805
- Vps26a: (TS08, RNA in situ) PMID:1638986; (TS09, RNA in situ) PMID:1638986
- Tipin: (TS11, RNA in situ) PMID:12875843
- Kdm3b (KDM3B lysine (K)-specific demethylase 3B): (TS09, knock-in reporter) PMID:29526734
- Nodal: (TS08, knock-in reporter) PMID:9056778
- Atrx: (TS08, RNA in situ) PMID:26477563
- Fgfr4 (fibroblast growth factor receptor 4): (TS08, RNA in situ) PMID:9771645
- Rhox4b: (TS09, RNA in situ) PMID:14648851
- Dppa4: (TS09, RT-PCR) PMID:31315026
- Acvr2b: (TS09, RNA in situ) PMID:7748787; (TS07, RNA in situ) PMID:7748787; 2 more
- Cdx2: (TS09, RNA in situ) PMID:25480920; (TS09, immunohistochemistry) PMID:40491483; 17 more
- Ccnd3: (TS10, RNA in situ); (TS08, RNA in situ) PMID:9603423
- Ndrg1: (TS09, RNA in situ) PMID:17302988
- Dppa2: (TS09, RT-PCR) PMID:31315026
- Mageb3 (MAGE family member B3): (TS10, RT-PCR)
- Bap1 (Brca1 associated protein 1): (TS09, immunohistochemistry) PMID:34170818
- Nsun7: (TS11, RNA in situ) PMID:23816522
- Espl1: (TS07, RNA in situ) PMID:11839785
- Enpp2: (TS09, RNA in situ) PMID:19808661; (TS08, RNA in situ) PMID:19808661
- Epo: (TS08, immunohistochemistry); (TS10, immunohistochemistry)
- Twist1: (TS10, RNA in situ) PMID:7547472
- Aatf: (TS11, RNA in situ) PMID:11071758; (TS11, knock-in reporter) PMID:11071758
- Efna1: (TS07, immunohistochemistry) PMID:17039519
- Taf4b: (TS10, RNA in situ) PMID:27026076
- Phb1: (TS09, knock-in reporter) PMID:17932104
- Spry2: (TS09, RNA in situ) PMID:11960706
- H13: (TS11, RNA in situ) PMID:12972007
- Sox3: (TS09, RNA in situ) PMID:10446282
- Pth1r: (TS09, RNA in situ) PMID:7524627
- Jup (junction plakoglobin): (TS07, immunohistochemistry) PMID:37419903
- Dnmt3l: (TS09, immunohistochemistry) PMID:31067460; (TS09, immunohistochemistry) PMID:18544626; 3 more
- Bex1: (TS10, RNA in situ) PMID:24859262
- Fndc3c1: (TS11, RNA in situ) PMID:24859262
- Hspg2: (TS11, RNA in situ) PMID:15895400
- Magea4: (TS10, RT-PCR)
- Pdgfa: (TS11, RNA in situ) PMID:1292572
- Cyp26a1: (TS09, RNA in situ) PMID:9250660; (TS10, RNA in situ) PMID:9250660
- Plet1: (TS12, RNA in situ) PMID:17302988; (TS11, RNA in situ) PMID:17302988; 1 more
- Mageb1: (TS10, RT-PCR)
- Pnpla6: (TS10, knock-in reporter) PMID:14749382
- Elf5: (TS11, immunohistochemistry) PMID:29884675; (TS08, RNA in situ) PMID:28839193; 3 more
- Kdm3a: (TS09, immunohistochemistry) PMID:29526734
- Epha1: (TS08, RNA in situ) PMID:16466970
- Rarg: (TS11, RNA in situ) PMID:9097025
- Atp6v0a2: (TS09, RNA in situ) PMID:35948619
- Nasp: (TS11, RNA in situ) PMID:10885754
- Sfn: (TS10, RNA in situ) PMID:14613977; (TS08, RNA in situ) PMID:14613977
- Radx: (TS09, RT-PCR) PMID:31315026
- Furin: (TS09, RNA in situ) PMID:18781635
- Vegfa: (TS08, knock-in reporter) PMID:10433823; (TS09, knock-in reporter) PMID:10433823
- Gsc: (TS09, RNA in situ) PMID:7768172
- Ccn1 (cellular communication network factor 1): (TS09, RNA in situ) PMID:24859262
- Ascl2: (TS09, knock-in reporter) PMID:10495277; (TS07, RNA in situ) PMID:9622625
- Bmp8b: (TS11, RNA in situ) PMID:11401407; (TS11, RNA in situ) PMID:10894154; 5 more
- Magee1: (TS10, RT-PCR)
- Id2: (TS09, RNA in situ) PMID:24131634; (TS09, RNA in situ) PMID:8989524; 2 more
- Fgf3: (TS11, northern) PMID:2429320
- Rnf128: (TS09, RNA in situ) PMID:12435366; (TS08, RNA in situ) PMID:12435366; 1 more
- Lztr1: (TS09, RNA in situ) PMID:14613977
- Nid2: (TS11, RNA in situ) PMID:15895400
- Otx2: (TS09, RT-PCR) PMID:31315026
- Atp6v0a1 (ATPase, H+ transporting, lysosomal V0 subunit A1): (TS09, RNA in situ) PMID:35948619
- Pagr1a (PAXIP1 associated glutamate rich protein 1A): (TS09, RNA in situ) PMID:24633704
- Mpg: (TS09, RT-PCR) PMID:7589805
- Col4a1: (TS11, RNA in situ) PMID:15895400
- Klf5: (TS10, knock-in reporter) PMID:18983969; (TS13, knock-in reporter) PMID:18983969; 1 more
- Mapk1: (TS08, immunohistochemistry) PMID:12925581; (TS12, immunohistochemistry) PMID:12925581; 5 more
- Mageb18: (TS10, RT-PCR)
- Hmgn1: (TS11, RNA in situ) PMID:16382150
- Mageb4: (TS10, RT-PCR)

Further genes annotated to more specific terms (15):
- Lef1 (lymphoid enhancer binding factor 1)
- Sdc1 (syndecan 1)
- Cxcl12 (C-X-C motif chemokine ligand 12)
- Mixl1 (Mix paired-like homeobox)
- Runx1 (runt related transcription factor 1)
- Dnajb6 (DnaJ heat shock protein family (Hsp40) member B6)
- Ly6e (lymphocyte antigen 6 family member E)
- Pou5f1 (POU domain, class 5, transcription factor 1)
- Rhox6 (reproductive homeobox 6)
- Dppa3 (developmental pluripotency-associated 3)
- Ccnd2 (cyclin D2)
- Gtf2ird1 (general transcription factor II I repeat domain-containing 1)
- Zic3 (zinc finger protein of the cerebellum 3)
- Ifitm3 (interferon induced transmembrane protein 3)
- Tead3 (TEA domain family member 3)

Structure: extraembryonic ectoderm
Identifier: EMAPA:16065
Parent terms: is a ectoderm; part of extraembryonic component
Child terms with annotated genes: amniotic fold ectoderm (3); amnion ectoderm (15); chorion ectoderm (35)
